Organism: Homo sapiens
Source: Harmonizome dataset Pathway Commons Protein-Protein Interactions
Set type: interacting protein
Association: protein-protein associations from low-throughput or high-throughput protein-protein interaction data
Measurement: association by data aggregation

Genes (31):
- AFDN (afadin, adherens junction formation factor)
- ASIP (agouti signaling protein)
- BDNF (brain derived neurotrophic factor)
- CASK (calcium/calmodulin dependent serine protein kinase)
- CGN (cingulin)
- CSNK2A1 (casein kinase 2 alpha 1)
- ELAVL1 (ELAV like RNA binding protein 1)
- F2RL2 (coagulation factor II thrombin receptor like 2)
- FGF2 (fibroblast growth factor 2)
- ITGA2B (integrin subunit alpha 2b)
- ITGAL (integrin subunit alpha L)
- ITGAV (integrin subunit alpha V)
- ITGB3 (integrin subunit beta 3)
- MAPK1 (mitogen-activated protein kinase 1)
- MAPK3 (mitogen-activated protein kinase 3)
- MAX (MYC associated transcriptional regulator X)
- MPDZ (multiple PDZ domain crumbs cell polarity complex component)
- NECTIN3 (nectin cell adhesion molecule 3)
- PARD3 (par-3 family cell polarity regulator)
- PEX19 (peroxisomal biogenesis factor 19)
- PICK1 (protein interacting with PRKCA 1)
- PIK3CA (phosphatidylinositol-4,5-bisphosphate 3-kinase catalytic subunit alpha)
- PIK3R1 (phosphoinositide-3-kinase regulatory subunit 1)
- PRKCA (protein kinase C alpha)
- PRKCZ (protein kinase C zeta)
- PTK2 (protein tyrosine kinase 2)
- PTPRB (protein tyrosine phosphatase receptor type B)
- SGTA (small glutamine rich tetratricopeptide repeat co-chaperone alpha)
- TJP1 (tight junction protein 1)
- UBC (ubiquitin C)
- VTN (vitronectin)

Gene list: F11R
F11 receptor. Tight junctions represent one mode of cell-to-cell adhesion in epithelial or endothelial cell sheets, forming continuous seals around cells and serving as a physical barrier to prevent solutes and water from passing freely through the paracellular space. The protein encoded by this immunoglobulin superfamily gene member is an important regulator of tight junction assembly in epithelia. In addition, the encoded protein can act as (1) a receptor for reovirus, (2) a ligand for the integrin LFA1, involved in leukocyte transmigration, and (3) a platelet receptor. Multiple 5' alternatively spliced variants, encoding the same protein, have been identified but their biological validity has not been established. [provided by RefSeq, Jul 2008] (NCBI Entrez Gene Database, 50848)
Link: http://www.ncbi.nlm.nih.gov/gene/50848
